# cd8 cells

Organism: Homo sapiens
Source: Harmonizome dataset HPM Cell Type and Tissue Protein Expression Profiles
Set type: cell type or tissue
Association: protein-cell type or tissue associations by differential expression of protein across tissues and cell types
Measurement: protein expression by mass spectrometry

High expression (957):
LCK, CORO6, DBNL, CDK13, DDX28, NCBP3, DAXX, H2BC18, ACTR2, S100A9, S100A4, STX8, PKN1, PARP14, RPS6KA1, CYRIA, CAP1, CCDC82, CENPQ, RAVER1, ANKRD44, NBEAL2, INTS7, PBDC1, BRPF3,
RAC2, RAC3, MYO1G, MYO1F, CEP57, CHD5, RPS6KA2, RPS6KA3, ARHGEF18, SCAF8, RBM6, HEXB, UFC1, PECAM1, CORO1A, LBR, KHSRP, SLC30A7, ZNF714, CDC42, RPLP1, TAOK3, H2BC12, H2BC9, RPS6KA4,
RPS6KA6, METTL25, RABGAP1L, GMFG, ANKZF1, SNRNP27, NCKAP1L, TRPV6, UBE2Z, ANKRD12, H2BC5, H2BC14, H2BC15, RPS19BP1, STRN, GRK2, EXOSC2, EXOSC1, LRRFIP1, ARHGEF6, TYK2, SF1, DDX39B, DDX39A, NOP58,
SNRNP40, CARD11, ZC3H4, LCP1, NAT10, EXOSC8, MAPK14, GRK3, PYCARD, EIF5A2, SAP130, MORC3, MRPL40, LAGE3, ACADVL, SARNP, CCDC88B, CLPP, HHIP, PRP4K, PIP4K2A, BCAS2, PIK3R4, PRCP, SPIN3,
NLRP1, SLX9, PLS1, CLEC2L, SESN3, PDE8B, MED1, RHOJ, RHOG, TMEM184C, GRM5, PRKX, POLL, SLC35E2A, PIK3R1, GATAD2B, MFNG, PSMA1, OSTF1, HMGB2, ANXA6, LIN54, TRAF3IP3, KCNK15, PFN1,
KRT40, RIGI, LETM1, MAST4, PIK3CD, PCBP1, CNOT8, TCF20, PSME2, PSME1, GSTK1, OSGEP, MRPL33, CEP135, PPP1CB, PPP1CA, ABHD15, ARPC3, ARPC2, FAU, MOB3A, MAX, PAK2, MRPL1, SUMO2,
SUMO4, STYK1, CDK9, PRKCH, RTF1, SSBP1, SSBP3, ADAR, RUNX1, PLCB2, PBRM1, VCPIP1, MYH2, MYH1, MYH4, MYH8, SATB1, TIA1, CC2D1B, BCCIP, NADK, TYROBP, ARID1A, PI4KB, GBP1,
STAT4, PDS5A, SUMO3, HCFC1, POP4, CCDC88C, TTC7A, IQGAP2, CSK, SH3BP1, PAF1, AATF, ABHD14B, TAPBP, TMEM126B, CARNMT1, DPP7, STAT1, FOSL1, AP1M1, RHOQ, IMPA2, PRPF31, ZNF207, RPS15A,
ADGRE2, TRMT61B, MRPL45, BYSL, QRICH1, ARHGEF1, FMNL1, HMGXB3, HMGXB4, NUP54, NUP50, LMO4, UBP1, FAM131A, SART1, CABLES1, VPS11, KRT23, CNTNAP4, SMARCD2, ELMO2, RAB19, RAB17, SON, CXXC1,
FNBP1, FNBP4, LRBA, SYNJ2, OAS2, DDX60L, PEX1, RPS13, RPS12, PTPRC, PTPRB, MBD2, RAB11A, RAB11B, IRF4, ZBTB11, DDX46, CPNE1, WIPI1, RBM10, LOC100506248, CFL2, CFL1, AIP, SF3B3,
NKRF, DNAJC8, BAX, P2RY8, ARHGDIB, ARHGDIA, TRANK1, BID, PHC1, DHX8, GATAD2A, RAD51C, DCK, PHF3, INTS11, MRPL15, RACK1, FAT3, PRSS1, CEP250, ICAM3, UBTF, LSM6, SERPINI2, SIPA1,
MAPK1IP1L, GRK6, ABL1, HLA-F, RIPK1, ZC3H13, SYNCRIP, NUP153, MROH7, ZFP42, ANAPC4, VAV1, SAP30BP, DOCK2, CAPZA2, TRIM4, STIM2, SORCS1, CARMIL2, JAK3, ITGB3, DOCK8, MOB1B, MOB1A, CAMTA2,
PLCL2, SRSF12, DBR1, TMEM208, POLR3C, PPIE, PPIA, NACA, ITGB2, RPAP2, H1-1, H1-5, ABCB4, MEN1, HNRNPR, CACTIN, MIDEAS, SMARCC2, DUOX1, VPS51, USP36, ITGB7, MRPS18C, PHF23, PIP,
TMSB4X, LYAR, ADNP, ITGAM, DOCK11, NPAT, FUBP1, LOC100289097, DENND4B, PUM3, FKBP15, CALM1, ARPC5L, CCDC175, TAP1, ITGAX, GTF2F2, GGA2, LNPEP, ZC3H6, ATRX, INKA2, PSMB2, DIAPH1, TMEM165,
CLIC1, CNTROB, FKBP1A, TCOF1, GSDMD, BRD4, ITGA2B, XPC, HDAC4, RPA1, HCLS1, CCDC25, CALM3, CDH15, SERPINB1, ALOX12B, DENND2D, CALM2, SPEN, RASGRP2, CRYBG1, TRMU, RPS20, SUB1, RAPGEF1,
SCAF4, RASSF5, OMA1, GBP4, VPS8, CHMP1B, PRPF40A, CCDC93, HNRNPC, ITCH, COX6A1, AHCTF1, ARF3, INTS13, ACTN4, MALSU1, AKT1, RPL38, NAT1, GMEB1, DRG1, MAF1, TET2, YTHDF2, KPRP,
CALML5, SPAST, PTBP3, H2BC6, RGS10, IDH2, RPA2, ABRACL, HSD17B10, NOL10, PTMA, H1-2, DTX3L, CLP1, PSMA5, OGA, SDE2, MRPS18A, CASP1, RAP2B, MRPL13, RHOC, MYH3, UBQLN3, RASSF1,
RECQL, RPLP2, CHD4, SNRPB, SETD2, STK38, ACTR3, ITGA4, AKT2, VPS4B, DGKZ, PRPF3, DPP3, RRP1B, TIMM50, CEP350, ZNF34, TRA2B, SPIRE2, ATP2A3, SMARCA4, TES, ZFX, SNRPN, MYCBP,
SGSH, FRG1, PPTC7, ZNF646, SERPINB3, SERPINB4, KAT8, NAA10, KRT17, BLOC1S3, UBQLN4, DGKA, CRACR2A, PEX16, PPP6C, ARF1, ARF5, TYMP, RRAGD, ARPC4, RPS17, H2BC7, MIF, CBX3, MRPL57,
FGFR4, TRNT1, DDX51, PHB2, TBC1D31, PPIL1, H1-6, H1-3, KRR1, RNF213, MRPL39, STK25, CBFB, RPS24, SRP54, RAPGEF6, XRN1, TNN, RAD23B, NIN, ZC3H15, ZNF346, KCNAB2, WAC, MEAF6,
FRK, FARS2, SAMSN1, SEMA4D, CGGBP1, ELF2, ANXA1, PRKCQ, SLC9A6, NUGGC, SEPTIN6, MBD3, DDX31, MRPL18, MIEF1, RGS14, RBBP7, DDX6, PSMB8, DERL1, XRCC6, IKBKE, NUCLEOLIN, SP110, RRP36,
FGFR1OP2, CYRIB, CSNK1G1, CAMK1G, CD2BP2, POLR1B, SF3B1, OPTN, NSUN5, HNRNPH1, CMTR2, NIPA1, PRKRIP1, SQOR, THUMPD1, C11orf58, ANXA10, BIRC6, FUBP3, GZMA, RB1, HARS2, RAB8B, CSTF2, KRT16,
MPO, ARHGEF2, PPP1CC, TAF9B, RNF31, EIF4B, CRTC2, ELANE, WDR1, MSN, MANBA, MED24, H1-4, PIP4K2B, AGAP2, CAPG, MICAL1, ANXA11, BOLA2B, AKAP7, ABHD16B, ZNF285CP, BOLA2, SBF1, EXOSC10,
KCNIP3, CWC15, DDX54, TENM1, ELAC2, ZFY, RPL18A, ECHDC1, ZC3HAV1, INTS4, NAA16, PARP10, CPSF6, SLC30A5, H4C14, RAB22A, TMOD3, CAPZA1, SEC23B, CALML3, RBBP5, H2BC13, POGLUT1, ATF7IP, TLK2,
UBXN1, RAD21, MED16, H4C13, FERMT3, BTN3A3, MRPL24, TAP2, GRB2, RRP7A, DDX18, RAC1, MCRS1, SPAG7, TMPRSS4, PABPN1, H2BC8, EIF2AK2, COMMD5, AK2, APRT, FLII, SURF4, H4C11, PDCD10,
STK4, DDX56, EIF3L, TSC22D4, H2BC4, RHOA, RBM15B, DIMT1, TRPV2, HNRNPF, CHMP4A, TAGLN2, GIMAP4, DVL2, PHF1, MRPL50, KRT6A, CORO7, DDX50, ETHE1, DPF2, RAP1A, POP1, BCL10, DDX19B,
STK26, CHERP, CTR9, SLTM, CHRM1, CCNT1, NELFA, EBP, RPS16, RAP2C, COPG1, BOD1L1, LSM4, NIFK, THOC1, P4HB, KAT7, WBP11, SLC4A2, CARD8, H4C1, PARP9, INPP5D, PLEKHA2, PNKP,
OAS3, NFYA, TUT7, KRT6B, MYO1E, ZMAT2, CDKN2AIP, MAP3K3, RPLP0, MRPS15, KIF2A, EWSR1, KRT6C, DCD, GLRX, ZBBX, ROS1, ZNF493, XPNPEP3, RPP38, ZCCHC8, IFI35, RPS23, LAMTOR2, ASB7,
PSMB10, POLR2A, NUDT5, TNRC6C, MYH13, EPG5, BECN1, UBAP2L, DRC10, EVL, MCU, H4C5, LSM14A, B2M, TLE2, H4C2, MPHOSPH10, SEC61G, NF2, MYCBP2, SNRK, MAN2B1, RPUSD2, RBM12, ARHGAP29,
PAK3, PAXX, H4C4, ARPC5, ABCC5, SRPRA, LARP1, NGDN, CPT1A, PRKD2, CDV3, CRKL, PSMB4, UBASH3A, TRIR, PNISR, KRT39, PREX1, H2BC10, RPS6KB1, CTU2, BLMH, CDK6, NOP56, H3C12,
CHD3, COTL1, NOSIP, CDK20, S100A6, H4C6, SLFN5, PSME3IP1, EPHA5, KRT19, BLK, NR3C1, RBM25, ZPR1, ISG15, IWS1, YLPM1, CEP192, DCP1A, FOXK1, PPP4R3B, UNK, MYH9, BCKDHA, H3C11,
SPCS3, ASH1L, UBQLN1, ARMC1, CD74, H3C1, ING1, NCOR1, S100A11, CNOT3, CHD2, ELMO1, MCM3AP, BTF3, LRRFIP2, H3C6, CWC22, STK3, POLB, PLCG1, KRT14, H4C8, MOB2, SELENOH, TWF2,
MAST3, SERPINB8, NOC3L, HDAC3, BAZ1A, PSMA4, RAB29, ZNF431, WDR44, CD44, MRPL22, H3C4, CHD1, VPS72, RPL29, RPS6KB2, TAF8, MGAT4A, H4C3, KRT222, CYBA, JAK1, CBX1, H3C8, EXOSC6,
GABPA, H3C3, LOC728026, PSMB9, AKAP13, BMS1, EP400, SEPHS1, H3C2, PRPF8, MRPL47, H4C12, PUF60, SHC1, H3C10, SPG11, H3C13, VPS35L, EEFSEC, CDK15, POLR1A, ACTR3B, SUCLG2, EIF5AL1, H3C14,
POTEJ, EXOSC4, ERMN, EXOSC3, H3C15, SEPTIN7, HP1BP3, CNN2, H3C7, WDR24, NMT1, SIN3A, ZNF319, TAF1, TFIP11, ASF1A, ACTR3C, BORCS5, PECR, MRPL41, H4C9, SP100, SLC25A20, PDLIM2, MRPL2,
TBC1D10B, LRCH4, MAP2K3, PDCD2L, DENR, KDM2A, FGFR2, H4C15, SUMO1, EDF1, TRO, RBM27, WDR36, MX2, H4C16, H3-4, POLDIP3, RPS29, MED14, U2SURP, TACC2, ZNF24, RPL23, MAPKAPK3, KCMF1,
ABCF2, LRFN1, PDCD7, SKAP1, METTL3, MEPCE, GAR1, DRAP1, CMSS1, MBNL1, SMARCA2, GALNT6, ATM, NUP42, NCK1, MRPL9, MT-CYB, NKIRAS2, ARPC1B, SCYL2, SYF2, HMGB1, SSR3, ZNF587, MTSS1,
ERCC5, RPP30, CCAR1, HNRNPUL2, VPS39, THOC6, TUFM, XAB2, NEMF, UBE2NL, ABT1, DIDO1, ACP1, THOC5, TAF6, MAP2K2, OGFR, EIF1AD, NIPBL, RDX, ESS2, GIMAP1, PSMA2, ENDOG, NAA15,
EIF4E2, UFM1, AFTPH, SNW1, CRNKL1, MECP2, H3-3A

Low expression (843):
SCCPDH, APPL2, SLC12A7, NIPSNAP2, ME3, CPD, NUDT15, MYO6, NUDT11, ECE1, LGALS3BP, ERLIN2, BDH2, KRT1, ERLIN1, KRT8, SPTBN1, NES, TFRC, HSPB1, NUDT10, GNAQ, RELCH, AGRN, PTK2,
YIF1A, CGNL1, ZFYVE27, FAM120C, ARHGEF39, A2M, PRNP, ACLY, DYNC2H1, PISD, VAPB, VAPA, DHRS7B, ACTR1B, ACOX1, CRIP2, GNA11, GOLM2, RAI14, FHL1, RAB23, S100A16, CACNA2D1, ARPC1A, SNTA1,
TTI1, PDE2A, MCAM, FSCN1, RARS1, PHGDH, CDC42BPA, PCYOX1, HSPA1B, HSPA1A, HSD17B12, SERPINF1, LRPAP1, CNPY3, CLIC4, NISCH, DNAJB12, CLU, PLSCR1, GNA14, PSAP, PGRMC1, ERP44, AKR1C3, PSMD1,
PSMD2, GPD1L, CTNNA1, CTNNA2, CRK, ACO1, RCN2, ALG11, IFIT1, C17orf75, RBX1, SIAE, PTPRS, ATAD3B, AFDN, GABARAP, PGM5, CP, AGPAT1, NCKAP1, PLXNA1, RALB, DNAJB6, CASK, CRAT,
CENPV, NDRG1, ELAVL2, LXN, ANKRD30A, RUSF1, ELAVL4, SUGP2, DHTKD1, PTEN, PSAT1, HINT3, MEAK7, PITRM1, ACOT1, GALNT2, ACOT2, NDRG2, POFUT2, UCK1, HPRT1, FLT3, HIBCH, PHYHD1, LGALS3,
EPDR1, SHTN1, STXBP3, PAFAH1B2, STARD10, BLVRA, TAX1BP3, ST13, PTPA, FGD4, ALDH7A1, KDELR1, PLEKHA5, SKP1, NHLRC2, PRKCI, IRF2BPL, USP30, NSDHL, OSBPL1A, CD9, ATP2A1, LDHD, LONP1, BCS1L,
TCEAL6, EPHX1, PRXL2A, MYO1A, MYO1B, ARHGAP5, CUL5, CYB5R1, ALDH2, DNAJA1, PPL, MAPK12, COPS4, EPB41L2, NOMO3, PSMC6, BPNT1, NOMO2, FN3K, ACSS2, TBCE, DCTN1, SCARB2, ALDH3A2, TF,
ARL3, CORO1B, SPATA20, SORBS2, RAB12, MAP1B, CA1, RAB13, EPB41L3, LRPPRC, PC, FAHD2B, WDR13, SNTB2, NOMO1, LRP1, DYNC1I2, ACSL1, VASN, PZP, HSPA4L, SLC25A1, CYP51A1, ODR4, AKR1C1,
ANO10, UBA3, IGLL5, ACACA, PLCD1, GAMT, NUCKS1, DYNC1H1, ATG7, CD200R1, GOLM1, SAMD4B, PSMD13, KIF5B, SCO1, PLXNB2, ABI2, FSD1, CNN3, HSPA4, CTNNB1, PLCD3, ESPN, HTRA2, PRKAR2B,
UBE2E3, ITSN1, CKAP4, PRPSAP1, USP7, THOP1, CHMP3, ZFHX2, CDKL5, CEP290, GSTT1, TMED4, CDC42BPB, SPTA1, HSPA12B, TDRD7, SQSTM1, HSPG2, EIF4G3, NAXD, GSTZ1, TMT1A, GSTM5, CD151, CD59,
FASN, SEL1L, TNC, APOA4, P4HA1, KDSR, PTDSS2, PPCDC, IFT88, SLMAP, NF1, SYNJ2BP, LAMA5, LMAN2L, PRMT2IP, SORBS1, SPTAN1, GSTM2, PTGR1, PRMT5, LAMC1, PSMB7, AKR1C2, HSPA12A, PSMB5,
ALG2, COMT, MACROD1, WDSUB1, BPNT2, UBE2K, MXRA7, AKR1A1, PPIG, LZTFL1, KIF3A, ERC1, SLC25A10, ADCY10, GNG5, GGPS1, SLC41A3, GSN, CACNA1C, SPON1, HDAC6, AKR1C4, FKBP2, DPY19L3, NECTIN3,
DERA, LDHC, KLC2, PITPNA, CALB2, MAP7, FDPS, PRKACA, DNMBP, CANX, BCAP29, CFAP20, AS3MT, GSTM4, IL6ST, TK2, PRKAG1, PMVK, RAB2B, HMGCS1, PRKRA, KIF5C, ATP11A, PSMB6, COPS6,
INF2, KLHL11, HBB, NPEPL1, UBE2E2, TM9SF3, DNPEP, DNAH11, WFS1, FAHD2A, DNAJB4, NDUFAF6, SLC44A2, ATP1B1, PRKDC, PRKD1, PHKB, GULP1, GOSR2, DUSP3, NUDT4, ACTR10, TEX2, KPNA6, TMOD1,
PCDHGC3, COG4, EPS8, GRID2IP, WDR45B, ARHGAP22, ELOB, XDH, NT5E, RCN1, TRIOBP, SYVN1, TST, DNAJA4, TICRR, CLGN, GSTM3, PVR, TMEM205, NDRG4, SDF2, HM13, ACTL6B, BLVRB, CLCC1,
ARHGEF40, LRRC47, SCAMP4, FAM149A, MTCH1, FAF2, PGD, SORT1, SCAPER, SGTA, FER1L6, LAMA1, ALDH6A1, TNPO2, PNPO, CCDC85A, CIAO1, LIG4, PALS2, MAPK3, DYNLT3, GABARAPL2, FERMT2, COPS5, MAN2C1,
CHCHD6, TCEAL5, TTR, ASPH, MMUT, UFSP2, GRTP1, POU4F2, MGST1, PPME1, CIAO2A, LPCAT2, CAMLG, PLD6, COG1, TMED7, ROMO1, GBA1, LHPP, ZNF536, ATG4B, SORD, ARHGEF12, CYB5R3, TUBA3C,
PHF21B, HBA2, SARAF, INSYN2A, ANGPT1, HBA1, SLC26A11, ATP2A2, TOMM5, RRAS, DPYSL3, ROCK2, DYNC1LI2, RIT1, HSD17B4, DCTN5, DNAAF5, EIF5, CHID1, PGP, FAM3C, VPS29, PFKFB3, FKBP4, SLC24A4,
PEX5, MAPK8IP3, ACOX3, RABGAP1, FNDC3A, NFIB, AHCYL1, BKGD, OAT, PSMD9, CIT, TP53BP2, DNAJB11, TUBA3D, GNPDA2, RAB6D, RAB4A, TP53I3, IGFLR1, PPFIA1, PMFBP1, ACOT9, EXOC5, ADGRA3, SPTLC1,
LACTB2, TUBA1B, PTGR2, SLC2A14, SCAP, TUBGCP4, CWC25, ARHGAP10, TNS3, HSDL1, OSTC, GDPD1, UBE4A, ME1, NCLN, CD46, DDAH1, ORMDL3, LCMT1, SCRN1, ISOC2, STX2, TDRD6, SPATA7, RBBP9,
SH3BP5, BAG2, SPARC, HSPB6, TAGLN, RHEB, DNM1L, ARFRP1, LMAN1, CCDC88A, TATDN1, FHIT, AP2M1, CTTN, PSEN2, WDR35, TTN, SCG5, DCAKD, TCEAL4, SLC2A3, KANK2, SLC35F6, ACSS3, IPO5,
BBS2, GABARAPL1, CYFIP1, CNP, PAK4, AK9, PTMS, DYNLL1, ECI2, ALB, PSMD6, LSS, DSTN, FDFT1, SPART, TEX9, PRKG2, PDGFRA, ATXN10, HOMER3, PABPC1L, ADGRL2, ARMC10, ALG1L2, COPS3,
OBSCN, IFT140, NME3, RASA4, POR, STX12, RNF14, GPX4, BCAT1, TCEAL3, IMPA1, AIG1, PALLD, PARD3, TWF1, TCEAL2, IFT81, KIF3B, RCN3, AARS1, ATP2C1, SPG21, SLC27A1, NHLRC3, NCKIPSD,
UROD, C4A, CD81, EIF1AX, FKBP3, ENDOD1, PABPC1L2B, KDM5B, DGLUCY, HIBADH, APOA1, RMND5A, PABPC1L2A, NAXE, SMS, CAMK1, GOLGA1, BPGM, PLCH1, ENAH, KPNA4, PTGES2, H1-0, SLC16A1, KDR,
LTF, PFKFB4, TSPYL2, CUL3, LOC440292, GANAB, EPS8L2, EPHA6, ASAP2, PDXK, VSX1, ACTR1A, JAM2, HSPA8, IFT122, CYP2C19, NUP58, SNRPC, GSTM1, TRAP1, VPS54, ITGA1, THTPA, PLEKHG4, C4B,
TMED2, FLT4, SMUG1, TTC1, CERS6, HACL2, MAPK15, MARCHF5, PROS1, SEPTIN10, GOLGA7, KRT10, DNAJC3, UACA, SCML2, PYGM, CNIH4, TMEM87A, OLA1, EXD2, KDELR2, SBF2, HDGFL2, TMEM176B, HYOU1,
NBEAL1, GPD2, IARS1, KRT7, ARL1, YWHAE, SHANK3, TAOK1, LANCL2, TUBA3E, INCENP, BPHL, DDX1, VPS35, SPATS2L, AGO3, GBE1, SDSL, CAVIN1, MBLAC2, UBE2E1, SCIN, EIF1AY, NLK, ARFIP1,
AK5, ABAT, HBD, GNPAT, FARSA, DYNLL2, SPIRE1, FARSB, MYEF2, RAB14, ALDH3A1, SNRPD2, IFIT2, FBXO21, MPC1, GK, RAB1A, PPP2R2B, TBC1D21, UNC45A, SRC, SELENOO, DCUN1D4, DIP2B, VPS28,
C3orf38, ACBD5, TM7SF2, NFS1, HSP90AA1, NPR2, MFF, SAR1B, PHF6, GYG1, PURA, PRDX6, ERGIC3, DDAH2, TUBGCP5, C3, PFKM, CDKL3, C6orf120, GAPDHS, UGDH, NUDT16, FMR1, APOD, KATNB1,
PCCA, NCAM1, SNX8, FMC1, ARL5C, NAALAD2, GCLC, EFR3A, NT5DC3, ADH5, MACROH2A2, GRHPR, TJP1, HSP90B1, KIF15, RANBP6, PEA15, OSBP2, TMEM35B, AP2S1, KHDRBS3, STOML2, KLHL17, DNAJC19, PSMD11,
ACSL6, HEBP1, PALM, TUBA1A, CFAP410, VAC14, CDK5R2, OSBPL9, ARGLU1, LAP3, GMPR2, KRT9, DNAJC10, NUCB2, ERLEC1, LRP1B, OPA1, TUBA1C, PM20D2, PDGFRB, MTMR2, MTHFD1L, IDH1, NFIX, KIFBP,
ATP1A1, ENOSF1, TBC1D8B, PBX1, MFN1, SARDH, COPS2, REEP1, RASA4B, AFM, KIAA2013, EPN1, VWF, KTN1, PPP2R5E, CHMP4C, SPOPL, TMEM120A, DRP2, TOR1AIP2, AHCY, TUBA4A, LMF1, ADI1, PSMD10,
TMLHE, OTOF, PHAF1, PAIP1, PPP1R7, H6PD, DNAJB1, ARL6IP1, DIP2C, JAM3, RILPL1, KIF1C, TMEM259, UFL1, ARIH1, MGST2, CGN, NLN, ARL8A, DENND10, TXNRD2, ITGB5, RNF7, TUBB4A, ANK2,
COA5, ATP2B4, SUCLA2, CCDC97, PGRMC2, GNL1, LAMB1, FITM2, PLCXD2, PLEKHH1, CSNK1E, DMD, ECD, PSMD7, AP1G1, LIN7A, MYG1, LRRC57
